Disease: autosomal recessive nonsyndromic deafness 35
Species: Xenopus laevis
Database: Alliance of Genome Resources disease annotations
Description: An autosomal recessive nonsyndromic deafness that is characterized severe to profound hearing loss and has material basis in mutation in the ESRRB gene on chromosome 14q24.
Identifier: DOID:0110493
Synonyms: autosomal recessive deafness 35; AUTOSOMAL RECESSIVE NONSYNDROMIC HEARING LOSS 35; DFNB35; ESRRB-RELATED CONDITION; ESRRB-RELATED DISORDERS
Parent terms: is a autosomal recessive nonsyndromic deafness
Evidence codes: IEA electronic annotation

Associated genes (1):
- esrrb.L (estrogen related receptor beta L homeolog): implicated via orthology, IEA based on ESRRB (Hsa)
